Disease: short-rib thoracic dysplasia 10 with or without polydactyly
Species: Danio rerio
Database: Alliance of Genome Resources disease annotations
Description: An asphyxiating thoracic dystrophy that has material basis in homozygous or compound heterozygous mutation in the IFT172 gene on chromosome 2p23.
Identifier: DOID:0110091
Synonyms: SRTD10
Parent terms: is a asphyxiating thoracic dystrophy; is a autosomal recessive disease
Evidence codes: IEA electronic annotation

Associated genes (1):
- ift172 (intraflagellar transport 172): implicated via orthology, IEA based on IFT172 (Hsa)
